microRNA set: GO0060078 regulation of postsynaptic membrane potential
Species: Rattus norvegicus
Database: miEAA, miRWalk GO mature

microRNAs (1):
rno-miR-132-3p
